# NUP54

Organism: Homo sapiens
Source: Harmonizome dataset Pathway Commons Protein-Protein Interactions
Set type: interacting protein
Association: protein-protein associations from low-throughput or high-throughput protein-protein interaction data
Measurement: association by data aggregation

nucleoporin 54kDa. The nuclear envelope creates distinct nuclear and cytoplasmic compartments in eukaryotic cells. It consists of two concentric membranes perforated by nuclear pores, large protein complexes that form aqueous channels to regulate the flow of macromolecules between the nucleus and the cytoplasm. These complexes are composed of at least 100 different polypeptide subunits, many of which belong to the nucleoporin family. This gene encodes a member of the phe-gly (FG) repeat-containing nucleoporin subset. Multiple alternatively spliced transcript variants have been found for this gene. [provided by RefSeq, Jun 2013] (NCBI Entrez Gene Database, 53371)

Genes (78):
- RAN (RAN, member RAS oncogene family)
- MYC (MYC proto-oncogene, bHLH transcription factor)
- SSR1 (signal sequence receptor subunit 1)
- SNRPG (small nuclear ribonucleoprotein polypeptide G)
- NXF1 (nuclear RNA export factor 1)
- CPSF2 (cleavage and polyadenylation specific factor 2)
- SRSF6 (serine and arginine rich splicing factor 6)
- SNRPD3 (small nuclear ribonucleoprotein D3 polypeptide)
- SNRPB (small nuclear ribonucleoprotein polypeptides B and B1)
- VCP (valosin containing protein)
- DHX38 (DEAH-box helicase 38)
- MAX (MYC associated transcriptional regulator X)
- GCK (glucokinase)
- SMN2 (survival of motor neuron 2, centromeric)
- NCBP2 (nuclear cap binding protein subunit 2)
- CPSF1 (cleavage and polyadenylation specific factor 1)
- SRSF9 (serine and arginine rich splicing factor 9)
- SRSF3 (serine and arginine rich splicing factor 3)
- SNRPD1 (small nuclear ribonucleoprotein D1 polypeptide)
- E2F1 (E2F transcription factor 1)
- IPO8 (importin 8)
- PHAX (phosphorylated adaptor for RNA export)
- CCNB1 (cyclin B1)
- MAGOH (mago homolog, exon junction complex subunit)
- GEMIN4 (gem nuclear organelle associated protein 4)
- CDK1 (cyclin dependent kinase 1)
- RNPS1 (RNA binding protein with serine rich domain 1)
- CPSF3 (cleavage and polyadenylation specific factor 3)
- SNRPD2 (small nuclear ribonucleoprotein D2 polypeptide)
- NUP62 (nucleoporin 62)
- KPNA3 (karyopherin subunit alpha 3)
- SNRPE (small nuclear ribonucleoprotein polypeptide E)
- DDX20 (DEAD-box helicase 20)
- NUP153 (nucleoporin 153)
- KPNA5 (karyopherin subunit alpha 5)
- KPNB1 (karyopherin subunit beta 1)
- U2AF1 (U2 small nuclear RNA auxiliary factor 1)
- SPEN (spen family transcriptional repressor)
- SLBP (stem-loop histone mRNA binding protein)
- GCKR (glucokinase regulator)
- APC (APC regulator of Wnt signaling pathway)
- AP2B1 (adaptor related protein complex 2 subunit beta 1)
- CCNB2 (cyclin B2)
- UBC (ubiquitin C)
- HDAC1 (histone deacetylase 1)
- CDC40 (cell division cycle 40)
- AGO2 (argonaute RISC catalytic component 2)
- SRSF7 (serine and arginine rich splicing factor 7)
- DGCR6 (DiGeorge syndrome critical region gene 6)
- SRSF11 (serine and arginine rich splicing factor 11)
- GEMIN7 (gem nuclear organelle associated protein 7)
- TAF1 (TATA-box binding protein associated factor 1)
- CCDC85B (coiled-coil domain containing 85B)
- KPNA1 (karyopherin subunit alpha 1)
- UPF3B (UPF3B regulator of nonsense mediated mRNA decay)
- SRSF4 (serine and arginine rich splicing factor 4)
- NEK6 (NIMA related kinase 6)
- GEMIN5 (gem nuclear organelle associated protein 5)
- KPNA2 (karyopherin subunit alpha 2)
- KPNA4 (karyopherin subunit alpha 4)
- SNRPF (small nuclear ribonucleoprotein polypeptide F)
- SRSF5 (serine and arginine rich splicing factor 5)
- NCBP1 (nuclear cap binding protein subunit 1)
- NEK9 (NIMA related kinase 9)
- ALYREF (Aly/REF export factor)
- EIF4E (eukaryotic translation initiation factor 4E)
- SNUPN (snurportin 1)
- GEMIN6 (gem nuclear organelle associated protein 6)
- U2AF2 (U2 small nuclear RNA auxiliary factor 2)
- RBM8A (RNA binding motif protein 8A)
- GEMIN2 (gem nuclear organelle associated protein 2)
- SRSF1 (serine and arginine rich splicing factor 1)
- SRRM1 (serine and arginine repetitive matrix 1)
- XPO1 (exportin 1)
- NUTF2 (nuclear transport factor 2)
- HNF4A (hepatocyte nuclear factor 4 alpha)
- NEK7 (NIMA related kinase 7)
- SRSF2 (serine and arginine rich splicing factor 2)

Link: http://www.ncbi.nlm.nih.gov/gene/53371
